microRNA set: GO0048167 regulation of synaptic plasticity
Species: Mus musculus
Database: miEAA, miRWalk GO mature

microRNAs (29):
- mmu-miR-30d-5p
- mmu-miR-324-3p
- mmu-miR-301b-3p
- mmu-miR-223-3p
- mmu-miR-190a-5p
- mmu-miR-381-3p
- mmu-miR-181a-5p
- mmu-miR-340-5p
- mmu-miR-136-5p
- mmu-miR-425-5p
- mmu-miR-30e-5p
- mmu-miR-495-3p
- mmu-miR-24-3p
- mmu-miR-7b-5p
- mmu-mir-132
- mmu-let-7b-5p
- mmu-miR-34b-5p
- mmu-miR-758-3p
- mmu-miR-30a-5p
- mmu-miR-149-5p
- mmu-miR-9-5p
- mmu-miR-362-5p
- mmu-miR-124-3p
- mmu-miR-133a-3p
- mmu-let-7d-5p
- mmu-miR-15a-5p
- mmu-miR-19b-3p
- mmu-miR-206-3p
- mmu-miR-132-3p
